Relations of Homo sapiens TMPRSS11B in curated interaction databases, through Pathway Commons

TMPRSS11B interacts with AAAS (BioGRID) [PMID 34709727]; ABCB6 (BioGRID) [PMID 33961781]; ABCC1 (BioGRID) [PMID 34709727]; ABCE1 (BioGRID) [PMID 34709727]; ABHD17B (IntAct/BioGRID) [PMID 28514442, 33961781]; ACOT8 (BioGRID) [PMID 34709727]; ACOT9 (BioGRID) [PMID 34709727]; ACSL3 (BioGRID) [PMID 34709727]; ACTN4 (BioGRID) [PMID 34709727]; ADAM10 (BioGRID) [PMID 33961781]; ADAM15 (BioGRID) [PMID 34709727]; ADAMTS2 (IntAct/BioGRID) [PMID 28514442, 33961781]; ADGRE2 (BioGRID) [PMID 33961781]; ADGRL1 (IntAct/BioGRID) [PMID 28514442]; ADGRL2 (IntAct/BioGRID) [PMID 28514442, 33961781]; AFG3L2 (BioGRID) [PMID 34709727]; AGPAT3 (BioGRID) [PMID 34709727]; AIF1L (BioGRID) [PMID 34709727]; AIMP1 (BioGRID) [PMID 34709727]; ALG1 (BioGRID) [PMID 34709727]; ALG5 (BioGRID) [PMID 34709727]; ANKLE2 (BioGRID) [PMID 34709727]; ANO6 (BioGRID) [PMID 34709727]; APOB (BioGRID) [PMID 34709727]; APP (BioGRID) [PMID 34709727].
TMPRSS11B interacts with ARHGAP1 (BioGRID) [PMID 34709727]; ARL1 (BioGRID) [PMID 34709727]; ARL13B (BioGRID) [PMID 34709727]; ARL6IP5 (BioGRID) [PMID 33961781, 34709727]; ASIC1 (BioGRID) [PMID 33961781]; ATP1A1 (BioGRID) [PMID 34709727]; ATP1A3 (BioGRID) [PMID 33961781]; ATP1B1 (BioGRID) [PMID 34709727]; ATP1B3 (BioGRID) [PMID 34709727]; ATP2A2 (BioGRID) [PMID 34709727]; ATP2B4 (BioGRID) [PMID 34709727]; ATP2C1 (BioGRID) [PMID 33961781, 34709727]; ATP5F1C (BioGRID) [PMID 34709727]; ATP6AP2 (BioGRID) [PMID 34709727]; ATP6V1F (BioGRID) [PMID 34709727]; AUP1 (BioGRID) [PMID 34709727]; B4GALT1 (IntAct/BioGRID) [PMID 28514442, 33961781]; B4GALT3 (BioGRID) [PMID 33961781]; B4GAT1 (BioGRID) [PMID 34709727]; BACE2 (IntAct/BioGRID) [PMID 28514442, 33961781]; BAIAP2 (BioGRID) [PMID 34709727]; BCAP31 (BioGRID) [PMID 34709727]; BNIP1 (BioGRID) [PMID 34709727]; BSG (BioGRID) [PMID 34709727]; C6orf120 (IntAct/BioGRID) [PMID 28514442].
TMPRSS11B interacts with CALR (BioGRID) [PMID 34709727]; CALU (BioGRID) [PMID 34709727]; CAMLG (BioGRID) [PMID 34709727]; CANX (IntAct/BioGRID) [PMID 28514442, 33961781, 34709727]; CCDC115 (BioGRID) [PMID 34709727]; CCDC47 (BioGRID) [PMID 34709727]; CD151 (IntAct/BioGRID) [PMID 28514442, 33961781]; CD276 (BioGRID) [PMID 33961781]; CD59 (IntAct/BioGRID) [PMID 28514442, 33961781]; CD99 (BioGRID) [PMID 34709727]; CDCA3 (BioGRID) [PMID 34709727]; CDH2 (BioGRID) [PMID 34709727]; CDIPT (BioGRID) [PMID 34709727]; CDK5RAP3 (BioGRID) [PMID 34709727]; CDKAL1 (BioGRID) [PMID 34709727]; CHCHD3 (BioGRID) [PMID 34709727]; CHPF2 (BioGRID) [PMID 34709727]; CKAP4 (BioGRID) [PMID 34709727]; CLCC1 (BioGRID) [PMID 34709727]; CLCN7 (BioGRID) [PMID 34709727]; CLGN (BioGRID) [PMID 33961781, 34709727]; CLN3 (BioGRID) [PMID 33961781]; CLTA (BioGRID) [PMID 34709727]; CLTC (BioGRID) [PMID 34709727]; CNBP (BioGRID) [PMID 34709727].
TMPRSS11B interacts with CNNM3 (BioGRID) [PMID 34709727]; CNNM4 (BioGRID) [PMID 34709727]; CNTNAP3B (IntAct/BioGRID) [PMID 28514442]; COIL (BioGRID) [PMID 33961781]; COQ8A (BioGRID) [PMID 34709727]; CPD (BioGRID) [PMID 34709727]; CSNK1A1 (BioGRID) [PMID 34709727]; CUL2 (BioGRID) [PMID 34709727]; CXCR4 (BioGRID) [PMID 34709727]; DARS1 (BioGRID) [PMID 34709727]; DCBLD2 (IntAct/BioGRID) [PMID 28514442, 33961781]; DDOST (BioGRID) [PMID 34709727]; DDRGK1 (BioGRID) [PMID 34709727]; DDX19A (BioGRID) [PMID 34709727]; DDX20 (BioGRID) [PMID 34709727]; DDX47 (BioGRID) [PMID 34709727]; DHCR7 (BioGRID) [PMID 34709727]; DHFR2 (IntAct/BioGRID) [PMID 28514442, 33961781]; DHRS7 (BioGRID) [PMID 34709727]; DIPK1A (IntAct/BioGRID) [PMID 28514442, 33961781]; DLAT (BioGRID) [PMID 34709727]; DNAAF5 (BioGRID) [PMID 34709727]; DNAJA3 (BioGRID) [PMID 34709727]; DNAJB11 (BioGRID) [PMID 34709727]; DNAJC1 (BioGRID) [PMID 34709727].
TMPRSS11B interacts with DNAJC11 (BioGRID) [PMID 34709727]; DSC2 (BioGRID) [PMID 34709727]; DSC3 (BioGRID) [PMID 34709727]; DYNC1LI2 (BioGRID) [PMID 34709727]; ECE1 (BioGRID) [PMID 34709727]; EDEM2 (IntAct/BioGRID) [PMID 28514442, 33961781]; EFNB1 (BioGRID) [PMID 34709727]; EIF2AK3 (BioGRID) [PMID 34709727]; EMC1 (BioGRID) [PMID 34709727]; EMC2 (BioGRID) [PMID 34709727]; EMC3 (BioGRID) [PMID 34709727]; EMC4 (BioGRID) [PMID 34709727]; EMC9 (BioGRID) [PMID 34709727]; EPHA7 (IntAct/BioGRID) [PMID 28514442, 33961781, 34709727]; ERLEC1 (BioGRID) [PMID 34709727]; ERLIN2 (BioGRID) [PMID 34709727]; ESYT2 (BioGRID) [PMID 34709727]; EXOC4 (BioGRID) [PMID 34709727]; FAF2 (BioGRID) [PMID 34709727]; FAM241B (IntAct/BioGRID) [PMID 28514442]; FANCD2 (BioGRID) [PMID 34709727]; FANCI (BioGRID) [PMID 34709727]; FAR1 (BioGRID) [PMID 34709727]; FBF1 (BioGRID) [PMID 34709727]; FBXO2 (IntAct/BioGRID) [PMID 28514442, 33961781].
TMPRSS11B interacts with FKBP8 (BioGRID) [PMID 34709727]; FLOT2 (BioGRID) [PMID 34709727]; FNDC3A (BioGRID) [PMID 34709727]; FTSJ1 (BioGRID) [PMID 34709727]; FZD2 (IntAct/BioGRID) [PMID 28514442, 33961781]; GALNT1 (BioGRID) [PMID 33961781]; GALNT11 (IntAct/BioGRID) [PMID 28514442, 33961781]; GALNT12 (IntAct/BioGRID) [PMID 28514442]; GAS6 (IntAct/BioGRID) [PMID 28514442]; GEMIN4 (BioGRID) [PMID 34709727]; GEMIN8 (BioGRID) [PMID 34709727]; GFOD1 (BioGRID) [PMID 34709727]; GGH (BioGRID) [PMID 34709727]; GLA (BioGRID) [PMID 34709727]; GLB1L2 (BioGRID) [PMID 33961781]; GLRB (IntAct/BioGRID) [PMID 28514442, 33961781]; GNAS (BioGRID) [PMID 34709727]; GNB1 (BioGRID) [PMID 34709727]; GNS (BioGRID) [PMID 34709727]; GOLGA3 (BioGRID) [PMID 34709727]; GOLGB1 (BioGRID) [PMID 34709727]; GOPC (BioGRID) [PMID 34709727]; GORASP2 (BioGRID) [PMID 34709727]; HADHA (BioGRID) [PMID 34709727]; HADHB (BioGRID) [PMID 34709727].
TMPRSS11B interacts with HAX1 (BioGRID) [PMID 34709727]; HLA-A (IntAct/BioGRID) [PMID 28514442, 34709727]; HLA-B (IntAct/BioGRID) [PMID 28514442, 33961781]; HLA-C (BioGRID) [PMID 34709727]; HLA-DRA (BioGRID) [PMID 33961781]; HLA-F (BioGRID) [PMID 33961781]; HMGCR (BioGRID) [PMID 34709727]; HMOX2 (BioGRID) [PMID 34709727]; HSD17B12 (BioGRID) [PMID 34709727]; HYOU1 (BioGRID) [PMID 34709727]; IARS1 (BioGRID) [PMID 34709727]; IGF1R (BioGRID) [PMID 34709727]; IGF2R (BioGRID) [PMID 34709727]; IMMT (BioGRID) [PMID 34709727]; INF2 (BioGRID) [PMID 34709727]; INSR (BioGRID) [PMID 34709727]; IPO4 (BioGRID) [PMID 34709727]; IPO5 (BioGRID) [PMID 34709727]; ITGA6 (IntAct/BioGRID) [PMID 28514442]; ITGA7 (IntAct/BioGRID) [PMID 28514442, 33961781]; ITGAV (BioGRID) [PMID 34709727]; ITGB1 (BioGRID) [PMID 34709727]; ITM2B (BioGRID) [PMID 34709727]; ITM2C (BioGRID) [PMID 34709727]; ITPR1 (BioGRID) [PMID 34709727].
TMPRSS11B interacts with ITPR3 (BioGRID) [PMID 34709727]; ITPRIP (IntAct/BioGRID) [PMID 28514442]; JAG2 (BioGRID) [PMID 34709727]; JPH1 (BioGRID) [PMID 34709727]; KARS1 (BioGRID) [PMID 34709727]; KCMF1 (BioGRID) [PMID 34709727]; KIAA0319L (BioGRID) [PMID 34709727]; KTN1 (BioGRID) [PMID 34709727]; LAMP1 (BioGRID) [PMID 34709727]; LANCL1 (BioGRID) [PMID 34709727]; LARS1 (BioGRID) [PMID 34709727]; LMAN1 (BioGRID) [PMID 34709727]; LMAN2L (BioGRID) [PMID 33961781]; LMF1 (BioGRID) [PMID 33961781]; LMNB2 (BioGRID) [PMID 34709727]; LNPEP (BioGRID) [PMID 34709727]; LNPK (BioGRID) [PMID 34709727]; LONP1 (BioGRID) [PMID 34709727]; LRFN3 (IntAct/BioGRID) [PMID 28514442, 33961781]; LRIG1 (BioGRID) [PMID 34709727]; LRIG2 (BioGRID) [PMID 34709727]; LRRC57 (BioGRID) [PMID 34709727]; LRRC59 (BioGRID) [PMID 34709727]; LRRC8A (BioGRID) [PMID 34709727]; LRRC8E (BioGRID) [PMID 33961781].
TMPRSS11B interacts with LSG1 (BioGRID) [PMID 34709727]; LTN1 (BioGRID) [PMID 34709727]; LYN (BioGRID) [PMID 34709727]; MAD2L1 (BioGRID) [PMID 34709727]; MANEAL (BioGRID) [PMID 33961781]; MCAM (BioGRID) [PMID 34709727]; MEGF8 (BioGRID) [PMID 34709727]; MET (BioGRID) [PMID 34709727]; MGAT1 (BioGRID) [PMID 33961781]; MIA2 (IntAct/BioGRID) [PMID 28514442, 33961781]; MIA3 (BioGRID) [PMID 34709727]; MICOS13 (BioGRID) [PMID 34709727]; MMGT1 (BioGRID) [PMID 34709727]; MON2 (BioGRID) [PMID 34709727]; MOSPD2 (BioGRID) [PMID 34709727]; MPDU1 (BioGRID) [PMID 34709727]; MPRIP (BioGRID) [PMID 34709727]; MPZL1 (IntAct/BioGRID) [PMID 28514442]; MR1 (IntAct/BioGRID) [PMID 28514442, 33961781]; MRPL11 (BioGRID) [PMID 34709727]; MSH3 (BioGRID) [PMID 34709727]; MSMO1 (IntAct/BioGRID) [PMID 28514442, 33961781]; MTDH (BioGRID) [PMID 34709727]; MXRA7 (BioGRID) [PMID 34709727]; MYO6 (BioGRID) [PMID 34709727].
TMPRSS11B interacts with NAMPT (BioGRID) [PMID 34709727]; NBAS (BioGRID) [PMID 34709727]; NCR3LG1 (BioGRID) [PMID 34709727]; NCSTN (BioGRID) [PMID 34709727]; NDC1 (BioGRID) [PMID 34709727]; NDUFA4 (BioGRID) [PMID 34709727]; NECTIN2 (BioGRID) [PMID 33961781, 34709727]; NFXL1 (BioGRID) [PMID 33961781, 34709727]; NGLY1 (BioGRID) [PMID 34709727]; NME3 (BioGRID) [PMID 34709727]; NOC2L (BioGRID) [PMID 34709727]; NOTCH2 (BioGRID) [PMID 34709727]; NPC2 (IntAct/BioGRID) [PMID 28514442, 34709727]; NRP1 (IntAct/BioGRID) [PMID 28514442, 33961781]; NUP93 (BioGRID) [PMID 34709727]; OCLN (BioGRID) [PMID 33961781]; OSBP (BioGRID) [PMID 34709727]; OSBPL8 (BioGRID) [PMID 34709727]; P4HA1 (BioGRID) [PMID 34709727]; PCDH19 (BioGRID) [PMID 34709727]; PCDH7 (BioGRID) [PMID 34709727]; PCDHGB5 (BioGRID) [PMID 34709727]; PDHX (BioGRID) [PMID 34709727]; PDIA4 (BioGRID) [PMID 34709727]; PDS5A (BioGRID) [PMID 34709727].
TMPRSS11B interacts with PDZD8 (BioGRID) [PMID 34709727]; PELP1 (BioGRID) [PMID 34709727]; PFKL (BioGRID) [PMID 34709727]; PFKP (BioGRID) [PMID 34709727]; PGAP6 (IntAct/BioGRID) [PMID 28514442, 33961781]; PGRMC1 (BioGRID) [PMID 34709727]; PGRMC2 (BioGRID) [PMID 34709727]; PIK3R1 (BioGRID) [PMID 34709727]; PLCB1 (BioGRID) [PMID 34709727]; PLD3 (BioGRID) [PMID 34709727]; PLXNB2 (BioGRID) [PMID 34709727]; POMGNT1 (IntAct/BioGRID) [PMID 28514442, 33961781]; PON2 (BioGRID) [PMID 34709727]; POR (BioGRID) [PMID 34709727]; PREB (BioGRID) [PMID 34709727]; PRKDC (BioGRID) [PMID 34709727]; PSEN1 (BioGRID) [PMID 33961781]; PTK7 (BioGRID) [PMID 33961781, 34709727]; PTPN1 (BioGRID) [PMID 34709727]; PTPRA (BioGRID) [PMID 34709727]; PTPRF (BioGRID) [PMID 34709727]; PTPRG (BioGRID) [PMID 34709727]; PTPRK (IntAct/BioGRID) [PMID 28514442]; PURA (BioGRID) [PMID 34709727]; PURB (BioGRID) [PMID 34709727].
TMPRSS11B interacts with PVR (BioGRID) [PMID 34709727]; QSOX2 (BioGRID) [PMID 34709727]; RAB10 (BioGRID) [PMID 34709727]; RAB1A (BioGRID) [PMID 34709727]; RAB3GAP1 (BioGRID) [PMID 34709727]; RAB6A (BioGRID) [PMID 34709727]; RAB7A (BioGRID) [PMID 34709727]; RAB9A (BioGRID) [PMID 34709727]; RABL3 (BioGRID) [PMID 34709727]; RAD50 (BioGRID) [PMID 34709727]; RBM15 (BioGRID) [PMID 34709727]; RCN1 (BioGRID) [PMID 34709727]; RFC3 (BioGRID) [PMID 34709727]; RHOT1 (BioGRID) [PMID 34709727]; RNF167 (IntAct/BioGRID) [PMID 28514442, 33961781]; ROCK1 (BioGRID) [PMID 34709727]; RPA1 (BioGRID) [PMID 34709727]; RPA2 (BioGRID) [PMID 34709727]; RPA3 (BioGRID) [PMID 34709727]; RPN1 (BioGRID) [PMID 34709727]; RPN2 (BioGRID) [PMID 34709727]; RPS29 (BioGRID) [PMID 34709727]; RRBP1 (BioGRID) [PMID 34709727]; RRM2B (BioGRID) [PMID 34709727]; RTN4 (BioGRID) [PMID 34709727].
TMPRSS11B interacts with SCAMP3 (BioGRID) [PMID 33961781]; SCARB1 (IntAct/BioGRID) [PMID 28514442]; SCARB2 (BioGRID) [PMID 34709727]; SDF2 (BioGRID) [PMID 34709727]; SEC22B (BioGRID) [PMID 34709727]; SEC23A (BioGRID) [PMID 34709727]; SEC23B (BioGRID) [PMID 34709727]; SEC61A1 (BioGRID) [PMID 34709727]; SEMA4F (IntAct/BioGRID) [PMID 28514442, 33961781]; SEMA6A (BioGRID) [PMID 34709727]; SFXN1 (BioGRID) [PMID 34709727]; SFXN4 (BioGRID) [PMID 34709727]; SLC16A10 (IntAct/BioGRID) [PMID 28514442, 33961781]; SLC19A1 (BioGRID) [PMID 34709727]; SLC1A3 (BioGRID) [PMID 34709727]; SLC25A11 (BioGRID) [PMID 34709727]; SLC25A13 (BioGRID) [PMID 34709727]; SLC25A22 (BioGRID) [PMID 34709727]; SLC25A5 (BioGRID) [PMID 34709727]; SLC25A6 (BioGRID) [PMID 34709727]; SLC31A1 (IntAct/BioGRID) [PMID 28514442, 33961781]; SLC38A2 (BioGRID) [PMID 34709727]; SLC38A7 (IntAct/BioGRID) [PMID 28514442, 33961781]; SLC39A14 (BioGRID) [PMID 34709727]; SLC39A3 (IntAct/BioGRID) [PMID 28514442, 33961781].
TMPRSS11B interacts with SLC5A3 (BioGRID) [PMID 34709727]; SLC7A2 (IntAct/BioGRID) [PMID 28514442]; SLC7A5 (BioGRID) [PMID 34709727]; SLC9A1 (BioGRID) [PMID 34709727]; SMC2 (BioGRID) [PMID 34709727]; SMPD4 (BioGRID) [PMID 34709727]; SNX3 (BioGRID) [PMID 34709727]; SOAT1 (BioGRID) [PMID 34709727]; SPCS2 (BioGRID) [PMID 34709727]; SPNS1 (BioGRID) [PMID 34709727]; SPTLC1 (BioGRID) [PMID 34709727]; SPTLC2 (BioGRID) [PMID 34709727]; SRP54 (BioGRID) [PMID 34709727]; SRP9 (BioGRID) [PMID 34709727]; SRPRA (BioGRID) [PMID 34709727]; ST3GAL2 (IntAct/BioGRID) [PMID 28514442, 33961781]; STARD3 (BioGRID) [PMID 33961781]; STBD1 (BioGRID) [PMID 34709727]; STC2 (BioGRID) [PMID 34709727]; STEAP3 (BioGRID) [PMID 34709727]; STIM1 (BioGRID) [PMID 34709727]; STX18 (BioGRID) [PMID 34709727]; STX5 (BioGRID) [PMID 34709727]; STX7 (BioGRID) [PMID 34709727]; STX8 (BioGRID) [PMID 34709727].
TMPRSS11B interacts with SURF1 (BioGRID) [PMID 33961781]; SYAP1 (BioGRID) [PMID 34709727]; SYNE1 (BioGRID) [PMID 34709727]; SYNE2 (BioGRID) [PMID 34709727]; TAOK3 (BioGRID) [PMID 34709727]; TAPT1 (BioGRID) [PMID 34709727]; TECR (BioGRID) [PMID 34709727]; TEX264 (BioGRID) [PMID 34709727]; TFAM (BioGRID) [PMID 34709727]; TFRC (BioGRID) [PMID 34709727]; TGFBR1 (BioGRID) [PMID 34709727]; THEM6 (BioGRID) [PMID 34709727]; TIMM21 (BioGRID) [PMID 34709727]; TM9SF2 (IntAct/BioGRID) [PMID 28514442, 33961781, 34709727]; TM9SF3 (BioGRID) [PMID 33961781, 34709727]; TMED7 (BioGRID) [PMID 33961781]; TMEM106B (BioGRID) [PMID 34709727]; TMEM165 (BioGRID) [PMID 34709727]; TMEM199 (BioGRID) [PMID 34709727]; TMEM209 (BioGRID) [PMID 34709727]; TMEM214 (BioGRID) [PMID 34709727]; TMEM263 (BioGRID) [PMID 34709727]; TMEM30A (BioGRID) [PMID 34709727]; TMEM59 (BioGRID) [PMID 34709727]; TMEM67 (IntAct/BioGRID) [PMID 28514442, 33961781].
TMPRSS11B interacts with TMEM87A (BioGRID) [PMID 34709727]; TMOD3 (BioGRID) [PMID 34709727]; TMX1 (BioGRID) [PMID 34709727]; TMX3 (BioGRID) [PMID 34709727]; TNPO1 (BioGRID) [PMID 34709727]; TOMM22 (BioGRID) [PMID 33961781, 34709727]; TOR1AIP2 (BioGRID) [PMID 34709727]; TP53 (BioGRID) [PMID 34709727]; TRAPPC2 (IntAct/BioGRID) [PMID 28514442, 33961781]; TRAPPC2B (IntAct/BioGRID) [PMID 28514442, 33961781]; TRIM13 (BioGRID) [PMID 34709727]; TRIP11 (BioGRID) [PMID 34709727]; TRIP13 (BioGRID) [PMID 34709727]; TRPM7 (BioGRID) [PMID 34709727]; TXNDC15 (IntAct/BioGRID) [PMID 28514442, 33961781]; TYW1B (BioGRID) [PMID 34709727]; UBE2J1 (BioGRID) [PMID 34709727]; UBR4 (BioGRID) [PMID 34709727]; UBXN4 (BioGRID) [PMID 34709727]; UFL1 (BioGRID) [PMID 34709727]; UNC5C (BioGRID) [PMID 34709727]; VAMP2 (BioGRID) [PMID 34709727]; VANGL2 (BioGRID) [PMID 34709727]; VAPA (BioGRID) [PMID 34709727]; VDAC1 (BioGRID) [PMID 34709727].
TMPRSS11B interacts with VDAC2 (BioGRID) [PMID 34709727]; VDAC3 (BioGRID) [PMID 34709727]; VEZT (BioGRID) [PMID 34709727]; VKORC1 (IntAct/BioGRID) [PMID 28514442, 33961781]; VMA21 (BioGRID) [PMID 34709727]; VRK2 (BioGRID) [PMID 34709727]; WDR18 (BioGRID) [PMID 34709727]; WDR41 (BioGRID) [PMID 34709727]; XPO5 (BioGRID) [PMID 34709727]; XPOT (BioGRID) [PMID 34709727]; XRCC5 (BioGRID) [PMID 34709727]; YARS1 (BioGRID) [PMID 34709727]; YTHDF3 (BioGRID) [PMID 34709727]; ZFPL1 (IntAct/BioGRID) [PMID 28514442]; ZFYVE9 (BioGRID) [PMID 34709727]; ZNF146 (BioGRID) [PMID 34709727]; ZW10 (BioGRID) [PMID 34709727].